Relations of Homo sapiens YAF2 in curated interaction databases, through Pathway Commons

YAF2 interacts with A2ML1 (BioGRID) [PMID 33961781]; ACO2 (BioGRID) [PMID 27684187]; ADSL (BioGRID) [PMID 27684187]; AGGF1 (IntAct/BioGRID) [PMID 28514442, 33961781]; AGR2 (BioGRID) [PMID 27684187]; AHCYL1 (BioGRID) [PMID 27684187]; ANP32B (IntAct/BioGRID) [PMID 32296183]; API5 (BioGRID) [PMID 27684187]; ARF6 (IntAct/BioGRID) [PMID 28514442]; ARID4B (IntAct/BioGRID) [PMID 28514442, 33961781]; ATF7IP (IntAct/BioGRID) [PMID 28514442, 33961781]; ATN1 (DIP) [PMID 25519132]; ATP5F1EP2 (BioGRID) [PMID 27684187]; AUTS2 (IntAct/DIP/BioGRID) [PMID 25519132, 27705803, 28514442, 33961781]; BCOR (IntAct/BioGRID) [PMID 22325352, 24981860, 26496610, 26687479, 27505670, 27705803 and 2 more]; BCORL1 (IntAct/BioGRID) [PMID 22325352, 24981860, 27705803, 28514442, 33961781]; BMI1 (IntAct/BioGRID) [PMID 20601937, 22325352, 24457600, 24981860, 27705803, 28514442 and 2 more]; CALM1 (BioGRID) [PMID 27684187]; CALM2 (BioGRID) [PMID 27684187]; CALM3 (BioGRID) [PMID 27684187]; CAND1 (IntAct/BioGRID) [PMID 21145461]; CAVIN1 (IntAct/BioGRID) [PMID 32296183]; CBX1 (IntAct/BioGRID) [PMID 27705803]; CBX2 (BioGRID) [PMID 24981860]; CBX3 (IntAct/BioGRID) [PMID 12004135, 22325352, 24981860, 27705803].
YAF2 interacts with CBX4 (BioGRID) [PMID 24981860]; CBX6 (BioGRID) [PMID 24981860]; CBX8 (BioGRID) [PMID 24981860]; CD300LF (IntAct/BioGRID) [PMID 32296183]; CDC42 (HPRD) [PMID 11260256]; CDH5 (HPRD) [PMID 17057644]; CDK11A (BioGRID) [PMID 36736316]; CDK11B (BioGRID) [PMID 36736316]; CDK12 (BioGRID) [PMID 36736316]; CFAP20 (BioGRID) [PMID 27684187]; CHD8 (IntAct/BioGRID) [PMID 28514442, 33961781]; CLIC1 (BioGRID) [PMID 27684187]; CLK4 (BioGRID) [PMID 36736316]; COL1A1 (IntAct/BioGRID) [PMID 28514442, 33961781]; COL1A2 (IntAct/BioGRID) [PMID 28514442]; CSNK2A1 (IntAct/DIP/BioGRID) [PMID 22325352, 24981860, 25519132, 27705803, 28514442, 32707033 and 3 more]; CSNK2A2 (IntAct/DIP/BioGRID) [PMID 22325352, 23455922, 24981860, 25519132, 26186194, 27705803 and 5 more]; CSNK2A3 (BioGRID) [PMID 36736316]; CSNK2B (IntAct/DIP/BioGRID) [PMID 24981860, 25519132, 27705803, 28514442, 33961781, 35271311]; CST6 (BioGRID) [PMID 33961781]; CTR9 (IntAct/BioGRID) [PMID 28514442]; CUL4A (BioGRID) [PMID 27684187]; DCAF6 (IntAct/BioGRID) [PMID 28514442, 33961781, 36688959]; DCAF7 (IntAct/DIP/BioGRID) [PMID 25519132, 27705803, 28514442, 33961781]; DDX1 (BioGRID) [PMID 27684187].
YAF2 interacts with DDX39A (BioGRID) [PMID 32393512]; DDX6 (BioGRID) [PMID 27684187]; DMWD (IntAct) [PMID 32814053]; DNAAF6 (IntAct/BioGRID) [PMID 32296183]; E2F6 (IntAct/BioGRID) [PMID 22325352, 24981860, 27705803, 28514442, 33961781]; EAF1 (IntAct/BioGRID) [PMID 32296183]; ECM1 (BioGRID) [PMID 33961781]; EEF1A1 (BioGRID) [PMID 27684187]; EEF2 (BioGRID) [PMID 27684187]; ELOB (BioGRID) [PMID 27684187]; EN1 (IntAct/BioGRID) [PMID 35140242]; EP300 (DIP) [PMID 25519132]; EWSR1 (BioGRID) [PMID 27684187]; FBRS (IntAct/DIP/BioGRID) [PMID 22325352, 24981860, 25519132, 27705803, 28514442, 33961781]; FBRSL1 (IntAct/BioGRID) [PMID 27705803, 28514442, 33961781]; FBXO7 (IntAct/BioGRID) [PMID 28514442, 33961781]; FCHO1 (BioGRID) [PMID 33961781]; FOXL1 (IntAct/BioGRID) [PMID 35140242]; FOXQ1 (IntAct/BioGRID) [PMID 35140242]; FZR1 (BioGRID) [PMID 33306668]; GABPB1 (BioGRID/HPRD) [PMID 11953439]; GAPDH (BioGRID) [PMID 27684187]; GATA2 (IntAct/BioGRID) [PMID 35140242]; GATA3 (IntAct/BioGRID) [PMID 35140242]; GET3 (BioGRID) [PMID 27684187].
YAF2 interacts with GJB7 (BioGRID) [PMID 33961781]; GRN (IntAct) [PMID 32814053]; GSTK1 (BioGRID) [PMID 27684187]; H1-2 (BioGRID) [PMID 27684187]; H2AX (BioGRID) [PMID 24981860]; H4C1 (BioGRID) [PMID 30804502]; H4C11 (BioGRID) [PMID 30804502]; H4C12 (BioGRID) [PMID 30804502]; H4C13 (BioGRID) [PMID 30804502]; H4C14 (BioGRID) [PMID 30804502]; H4C15 (BioGRID) [PMID 30804502]; H4C16 (BioGRID) [PMID 30804502]; H4C2 (BioGRID) [PMID 30804502]; H4C3 (BioGRID) [PMID 30804502]; H4C4 (BioGRID) [PMID 30804502]; H4C5 (BioGRID) [PMID 30804502]; H4C6 (BioGRID) [PMID 30804502]; H4C8 (BioGRID) [PMID 30804502]; H4C9 (BioGRID) [PMID 30804502]; HDAC1 (BioGRID) [PMID 33961781]; HDAC2 (IntAct/BioGRID) [PMID 22325352, 27705803]; HDGF (BioGRID) [PMID 27684187]; HMGB1 (BioGRID) [PMID 27684187]; HNRNPA1 (BioGRID) [PMID 27684187]; HNRNPK (BioGRID) [PMID 27684187].
YAF2 interacts with HSD17B14 (BioGRID) [PMID 33961781]; HSP90AA1 (BioGRID) [PMID 27684187]; HSP90AB1 (BioGRID) [PMID 27684187]; HSPA5 (BioGRID) [PMID 27684187]; HSPA8 (BioGRID) [PMID 27684187]; HSPD1 (BioGRID) [PMID 27684187]; IFT57 (IntAct/BioGRID) [PMID 32296183]; INO80B (IntAct/BioGRID) [PMID 32296183]; KDM2B (IntAct/BioGRID) [PMID 22325352, 24981860, 27684187, 27705803, 28514442, 33961781]; KLF3 (IntAct/BioGRID) [PMID 35140242]; L3MBTL2 (IntAct/BioGRID) [PMID 22325352, 24981860, 27705803, 28514442, 33961781]; LGALS7 (IntAct/BioGRID) [PMID 32296183]; LGALS7B (IntAct/BioGRID) [PMID 32296183]; LORICRIN (BioGRID) [PMID 33961781]; MAPRE3 (IntAct/BioGRID) [PMID 32296183]; MARK1 (IntAct/BioGRID) [PMID 32296183]; MAT2A (BioGRID) [PMID 27684187]; MAX (IntAct/BioGRID) [PMID 27705803, 29028833, 33961781]; MDM2 (IntAct/BioGRID) [PMID 28514442, 33961781]; MGA (IntAct/BioGRID) [PMID 22325352, 24981860, 27684187, 27705803, 28514442, 33961781]; MLLT1 (IntAct/BioGRID) [PMID 28514442, 33961781]; MORC4 (IntAct/BioGRID) [PMID 28514442, 33961781]; MXD1 (BioGRID) [PMID 29028833]; MYC (IntAct/BioGRID) [PMID 12706874, 21150319]; MYCN (HPRD) [PMID 11593398].
YAF2 interacts with MYH13 (IntAct/BioGRID) [PMID 26496610]; MYOD1 (IntAct/BioGRID) [PMID 35140242]; NCCRP1 (BioGRID) [PMID 33961781]; NEDD8 (IntAct/BioGRID) [PMID 30659753]; NUDC (BioGRID) [PMID 27684187]; NUDT21 (BioGRID) [PMID 27684187]; NUTF2 (IntAct/BioGRID) [PMID 32296183]; P4HA3 (BioGRID) [PMID 33961781]; PAF1 (IntAct/BioGRID) [PMID 28514442, 33961781]; PAPOLA (BioGRID) [PMID 27684187]; PAPSS1 (BioGRID) [PMID 27684187]; PARD3 (HPRD) [PMID 12459187]; PARD6A (HPRD) [PMID 17057644]; PAX6 (IntAct/BioGRID) [PMID 35140242]; PAX7 (IntAct/BioGRID) [PMID 35140242]; PCBP1 (IntAct/BioGRID) [PMID 27705803]; PCDH17 (IntAct/BioGRID) [PMID 32296183]; PCGF1 (IntAct/BioGRID) [PMID 22325352, 24981860, 27505670, 27705803, 28514442, 33961781]; PCGF2 (IntAct/BioGRID) [PMID 20601937, 22325352, 24981860, 27705803, 28514442, 33961781]; PCGF3 (IntAct/DIP/BioGRID) [PMID 22325352, 24981860, 25519132, 27705803, 28514442, 33961781]; PCGF5 (IntAct/DIP/BioGRID) [PMID 22325352, 24981860, 25519132, 26186194, 27684187, 27705803 and 2 more]; PCGF6 (IntAct/DIP/BioGRID) [PMID 22325352, 24981860, 25519132, 27705803, 28514442, 33961781]; PDCD5 (BioGRID) [PMID 25603536]; PFDN1 (BioGRID) [PMID 27684187]; PGK1 (BioGRID) [PMID 24981860].
YAF2 interacts with PHC1 (BioGRID) [PMID 24981860]; PHC2 (BioGRID) [PMID 24981860]; PHC3 (BioGRID) [PMID 24981860]; PHF5A (BioGRID) [PMID 27684187]; PKHD1 (HPRD) [PMID 12459187]; PLOD3 (BioGRID) [PMID 27684187]; PNPT1 (BioGRID) [PMID 27684187]; POLR3GL (IntAct/BioGRID) [PMID 32296183]; PPP1CB (BioGRID) [PMID 27684187]; PPP1R11 (IntAct/BioGRID) [PMID 32296183]; PPP5C (BioGRID) [PMID 27684187]; PRDX2 (BioGRID) [PMID 27684187]; PRKCI (HPRD) [PMID 11260256]; PRKCZ (HPRD) [PMID 11260256, 17057644]; PSMC2 (BioGRID) [PMID 27684187]; PTEN (IntAct/BioGRID) [PMID 21653829]; PTMA (BioGRID) [PMID 27684187]; RAC1 (HPRD) [PMID 11260256]; RAD23B (BioGRID) [PMID 27684187]; RBBP4 (BioGRID) [PMID 27684187]; RBM14 (DIP) [PMID 25519132]; RERE (DIP) [PMID 25519132]; RING1 (IntAct/DIP/BioGRID) [PMID 21516116, 22325352, 24981860, 25416956, 25519132, 27684187 and 5 more]; RIT1 (BioGRID) [PMID 33961781]; RNF2 (IntAct/DIP/BioGRID) [PMID 20696397, 22325352, 24457600, 24981860, 25519132, 26496610 and 5 more].
YAF2 interacts with RPL11 (BioGRID) [PMID 27684187]; RPL30 (BioGRID) [PMID 24981860, 27684187]; RPL5 (BioGRID) [PMID 27684187]; RPLP0 (BioGRID) [PMID 27684187]; RPS17 (BioGRID) [PMID 27684187]; RPS19 (BioGRID) [PMID 27684187]; RPS20 (BioGRID) [PMID 27684187]; RPS3A (BioGRID) [PMID 27684187]; RPS7 (BioGRID) [PMID 27684187]; RPSA (BioGRID) [PMID 27684187]; RYBP (IntAct/DIP/BioGRID) [PMID 24981860, 25519132, 28514442, 33961781]; SBSN (BioGRID) [PMID 33961781]; SCMH1 (BioGRID) [PMID 24981860]; SETBP1 (IntAct/BioGRID) [PMID 25416956]; SHMT2 (BioGRID) [PMID 27684187]; SKP1 (IntAct/BioGRID) [PMID 22325352, 24981860, 27705803]; SMAD2 (BioGRID) [PMID 27684187]; SP7 (IntAct/BioGRID) [PMID 35140242]; SPANXN2 (IntAct/BioGRID) [PMID 32296183]; SPANXN3 (IntAct/BioGRID) [PMID 32296183]; SPRED1 (IntAct) [PMID 32814053]; SRPK1 (BioGRID) [PMID 27684187]; SRSF2 (BioGRID) [PMID 27684187]; SSR4 (BioGRID) [PMID 27684187]; STAT1 (BioGRID) [PMID 27684187].
YAF2 interacts with TBXT (IntAct/BioGRID) [PMID 35140242]; TFDP1 (IntAct/BioGRID) [PMID 22325352, 27705803, 28514442, 33961781]; TLE3 (DIP) [PMID 25519132]; TLK1 (IntAct/BioGRID) [PMID 32296183]; TNPO1 (BioGRID) [PMID 27684187]; TRIM26 (IntAct/BioGRID) [PMID 28514442, 33961781]; TRIM33 (IntAct) [PMID 20603019]; U2AF2 (BioGRID) [PMID 27684187]; UBA1 (IntAct) [PMID 25260751]; UBB (IntAct/BioGRID) [PMID 28514442, 33961781]; UBC (IntAct/BioGRID) [PMID 30659753]; UBE2N (IntAct) [PMID 25260751]; UBE2S (IntAct/BioGRID) [PMID 28514442, 33961781]; UBE2V1 (IntAct) [PMID 25260751]; UBXN1 (IntAct/BioGRID) [PMID 28514442, 33961781]; USP7 (IntAct/BioGRID) [PMID 22325352, 27684187, 28514442, 33961781]; WDR5 (IntAct/DIP/BioGRID) [PMID 22325352, 24981860, 25519132, 26186194, 27705803, 33961781]; XAGE1A (IntAct/BioGRID) [PMID 25416956]; XAGE1B (IntAct/BioGRID) [PMID 25416956]; XRCC5 (BioGRID) [PMID 27684187]; XRCC6 (BioGRID) [PMID 27684187]; YBX1 (BioGRID) [PMID 27684187]; YWHAB (BioGRID) [PMID 27684187]; YWHAE (BioGRID) [PMID 27684187]; YWHAH (BioGRID) [PMID 27684187].
YAF2 interacts with YWHAQ (BioGRID) [PMID 27684187]; YWHAZ (BioGRID) [PMID 27684187]; YY1 (IntAct/BioGRID/HPRD) [PMID 9016636]; ZFP42 (BioGRID) [PMID 21530438]; ZNF608 (DIP) [PMID 25519132]; ZNF609 (DIP) [PMID 25519132]; ZNF622 (IntAct/BioGRID) [PMID 28514442, 33961781]; ZNF689 (IntAct/BioGRID) [PMID 27705803]; ZRANB1 (BioGRID) [PMID 35944360].
YAF2 is in a complex with BCOR (IntAct) [PMID 14681455, 22325352, 27568929, 33202645, 34680880]; BMI1 (IntAct) [PMID 14681455, 22325352, 33202645]; E2F6 (CORUM) [PMID 12004135]; EHMT1 (CORUM) [PMID 12004135]; EHMT2 (CORUM) [PMID 12004135]; GJB3 (CORUM) [PMID 12004135]; KDM2B (IntAct) [PMID 14681455, 22325352, 27568929, 33202645, 34680880]; L3MBTL2 (CORUM) [PMID 12004135]; MAX (CORUM) [PMID 12004135]; MGA (CORUM) [PMID 12004135]; PCGF1 (IntAct) [PMID 14681455, 22325352, 27568929, 33202645, 34680880]; PCGF2 (IntAct) [PMID 14681455, 22325352, 33202645]; PCGF6 (CORUM) [PMID 12004135]; RING1 (IntAct/CORUM) [PMID 12004135, 14681455, 22325352, 27568929, 33202645, 34680880]; RNF2 (IntAct/CORUM) [PMID 12004135, 14681455, 22325352, 27568929, 33202645, 34680880]; SKP1 (IntAct) [PMID 14681455, 22325352, 27568929, 33202645, 34680880]; TFDP1 (CORUM) [PMID 12004135].